Organism: Homo sapiens
Source: DisGeNET, curated associations
Class: Disease or Syndrome

Associated genes (6):
- TNF (tumor necrosis factor): score 0.54; CTD; 1 papers
- NOS2 (nitric oxide synthase 2): score 0.50; CTD; 1 papers
- AQP1 (aquaporin 1 (Colton blood group)): score 0.30; CTD; 1 papers
- C5AR1 (complement C5a receptor 1): score 0.30; CTD; 1 papers
- GC (GC vitamin D binding protein): score 0.30; CTD; 1 papers
- HLA-DRA (major histocompatibility complex, class II, DR alpha): score 0.30; CTD; 1 papers

Disease: Toxic Shock Syndrome
UMLS: C0600327
